Organism: Xenopus laevis
Source: Alliance of Genome Resources disease annotations
Evidence codes: IEA electronic annotation

Associated genes (1):
- wdr62.L (WD repeat domain 62 L homeolog): implicated via orthology, IEA based on WDR62 (Hsa)

Disease: primary autosomal recessive microcephaly 2 with or without cortical malformations
A primary autosomal recessive microcephaly that has material basis in homozygous or compound heterozygous mutation in the WDR62 gene on chromosome 19q13.
Identifier: DOID:0070293
Synonyms: MCPH2; primary autosomal recessive microcephaly 2; primary microcephaly 2 with or without cortical malformations; primary microcephaly type 2
Parent terms: is a autosomal recessive primary microcephaly
